Usher syndrome type 1C
Homo sapiens, GenCC gene-disease validity submissions

Identifier: MONDO:0010171

Genes (1):
- USH1C (USH1 protein network component harmonin): definitive (autosomal recessive, Ambry Genetics); strong (autosomal recessive, Labcorp Genetics (formerly Invitae)) PMID:10973247 PMID:17407589; definitive (autosomal recessive, Laboratory for Molecular Medicine); definitive (autosomal recessive, G2P); 2 more
